endoplasmic reticulum (part 1 of 2)
Saccharomyces cerevisiae S288C, Gene Ontology annotations

The irregular network of unit membranes, visible only by electron microscopy, that occurs in the cytoplasm of many eukaryotic cells. The membranes form a complex meshwork of tubular channels, which are often expanded into slitlike cavities called cisternae. The ER takes two forms, rough (or granular), with ribosomes adhering to the outer surface, and smooth (with no ribosomes attached).

Identifier: GO:0005783
Synonyms: ER
Parent terms: is a intracellular membrane-bounded organelle; part of cytoplasm; part of endomembrane system
Child terms with annotated genes: endoplasmic reticulum lumen (18); rough endoplasmic reticulum (11); endoplasmic reticulum quality control compartment (1); endoplasmic reticulum exit site (13); perinuclear endoplasmic reticulum (12); endoplasmic reticulum subcompartment (425); endoplasmic reticulum protein-containing complex (86)
Aspect: cellular component
Evidence codes: EXP inferred from experiment; HDA high-throughput direct assay; IBA biological aspect of ancestor; IDA direct assay; IEA electronic annotation; IGI genetic interaction; IMP mutant phenotype; IPI physical interaction; ISS sequence or structural similarity; NAS non-traceable author statement; TAS traceable author statement

Genes annotated directly (554):
- ADP1: located in, HDA PMID:11914276
- AGA2: located in, HDA PMID:26928762
- AGP1: located in, HDA PMID:26928762
- AGP2 (Agp2p): located in, HDA PMID:26928762
- AGP3: located in, HDA PMID:26928762
- AIM14: located in, HDA PMID:26928762
- ALE1: is active in, IBA | located in, HDA PMID:14562095; IDA PMID:17890783; HDA PMID:26928762
- ALE2: is active in, IBA | located in, HDA PMID:14562095; HDA PMID:26928762
- ALG1: is active in, IBA | located in, IPI with ALG11 PMID:15044395
- ALG12: located in, HDA PMID:14562095; HDA PMID:26928762
- ALG13: located in, HDA PMID:14562095; IEA
- ALG2: located in, HDA PMID:26928762
- ALG3: is active in, IBA | located in, HDA PMID:26928762; IMP PMID:8842708
- ALG6: located in, HDA PMID:26928762; IMP PMID:8877369
- ALG7: located in, HDA PMID:26928762
- ALG8: located in, HDA PMID:26928762
- ALG9: located in, HDA PMID:26928762; IMP PMID:8692962
- ALP1: located in, HDA PMID:26928762
- ANR2: located in, HDA PMID:26928762
- ANY1: located in, HDA PMID:26928762
- APQ12: located in, HDA PMID:14562095; IDA PMID:15273328; IDA PMID:26432634; HDA PMID:26928762
- AQY1: located in, HDA PMID:26928762
- ARE1: located in, IDA PMID:10672016; HDA PMID:26928762
- ARE2: located in, IDA PMID:10672016; HDA PMID:26928762
- ARV1: is active in, IBA | located in, IDA PMID:12145310; HDA PMID:26928762; IEA
- ASI2: located in, HDA PMID:26928762
- ASP3-1: located in, HDA PMID:11914276
- ATF1: located in, HDA PMID:26928762
- ATF2: located in, HDA PMID:14562095; HDA PMID:26928762
- ATG15: is active in, IDA PMID:37626866 | located in, HDA PMID:26928762
- ATX2: located in, HDA PMID:26928762
- AUR1: located in, HDA PMID:26928762
- AVT2: is active in, IBA | located in, IDA PMID:11274162
- AYR1: is active in, IBA | located in, IDA PMID:10617610; EXP PMID:14562095; HDA PMID:26928762; EXP PMID:28916712; 1 more
- BAP2 (branched-chain amino acid permease BAP2): located in, HDA PMID:26928762
- BAP3: located in, HDA PMID:26928762
- BFR1: is active in, IBA | located in, IDA PMID:23222640; IMP PMID:31455610
- BIG1: located in, HDA PMID:26928762
- BIO5: located in, HDA PMID:26928762
- BPT1: located in, HDA PMID:26928762
- BRL1: located in, IDA PMID:15882446; HDA PMID:26928762
- BRR6: located in, HDA PMID:26928762
- BSD2: is active in, IBA | located in, IDA PMID:9115231; IEA
- BST1: is active in, IBA | located in, HDA PMID:26928762; IDA PMID:8862519; IEA
- BXI1: located in, IDA PMID:21673967
- CAB5: located in, HDA PMID:14690591; IEA
- CAN1: located in, HDA PMID:26928762
- CAX4 (dolichyldiphosphatase): located in, HDA PMID:26928762
- CDC1: is active in, IBA | located in, IDA PMID:18332110
- CDC28: located in, IDA PMID:17560371
- CDC48: located in, EXP PMID:11733065; EXP PMID:21148305; IEA
- CDC50: is active in, IBA | located in, HDA PMID:26928762
- CDS1: located in, IDA PMID:23623749; HDA PMID:26928762; IDA PMID:8557688
- CHO2: located in, HDA PMID:14562095; HDA PMID:26928762
- CHS3: located in, HDA PMID:26928762
- CHS7: located in, HDA PMID:22842922; HDA PMID:26928762
- CIS3: located in, HDA PMID:11914276
- CNE1: located in, HDA PMID:26928762; IEA
- COS10: located in, HDA PMID:11914276; HDA PMID:14562095
- CPR5 (peptidylprolyl isomerase family protein CPR5): is active in, IBA | located in, HDA PMID:11914276; HDA PMID:26928762; IDA PMID:8377189
- CPT1: located in, HDA PMID:26928762
- CSC1 (Csc1p): located in, HDA PMID:26928762
- CSG2: located in, HDA PMID:26928762
- CSS2: located in, HDA PMID:26928762
- CTR2: located in, HDA PMID:26928762
- CTR3: located in, HDA PMID:26928762
- CTS1: located in, HDA PMID:11914276
- CUE1: located in, HDA PMID:26928762
- CUE4: located in, HDA PMID:14562095; HDA PMID:26928762; IEA
- CWH43: is active in, IBA | located in, HDA PMID:26928762
- CYB5: located in, HDA PMID:26928762
- DCW1: located in, HDA PMID:14562095; HDA PMID:26928762
- DDE1: located in, HDA PMID:14562095; HDA PMID:26928762
- DFG10 (putative polyprenol reductase): is active in, IBA | located in, HDA PMID:26928762
- DFG5: located in, HDA PMID:14562095; HDA PMID:26928762
- DFM1: is active in, IDA PMID:36689475 | located in, HDA PMID:14562095; IDA PMID:15093775; HDA PMID:26928762
- DGA1: located in, HDA PMID:26928762
- DGK1: located in, HDA PMID:26928762
- DIE2 (dolichyl-P-Glc:Glc(2)Man(9)GlcNAc(2)-PP-dolichol alpha-1,2- glucosyltransferase): is active in, IBA | located in, HDA PMID:26928762
- DIT2: located in, IDA PMID:29365103
- DJP1: located in, HDA PMID:26928762
- DNF1: located in, HDA PMID:26928762
- DNF2: located in, HDA PMID:26928762
- DNF3: located in, HDA PMID:26928762
- DPC7: located in, HDA PMID:26928762; IEA
- DPL1: is active in, IBA | located in, HDA PMID:14562095
- DPM1: located in, IDA PMID:1803815; HDA PMID:26928762
- DPM2: located in, HDA PMID:26928762
- DRS2: located in, HDA PMID:26928762
- DSC2: located in, HDA PMID:26928762
- DSC3: is active in, IBA | located in, IDA PMID:21777356
- DSL1: located in, IDA PMID:11739780
- DUR3 (Dur3p): located in, HDA PMID:26928762
- EAR1: located in, HDA PMID:26928762
- ECM27: located in, HDA PMID:26928762
- ECM3: located in, HDA PMID:14562095; HDA PMID:22842922; HDA PMID:26928762
- ECM33: located in, HDA PMID:26928762
- ELO1: located in, HDA PMID:26928762; IEA
- ELO2: located in, IDA PMID:12087109; IEA
- ELO3: located in, IDA PMID:12087109; IEA
- EMA19: is active in, IBA | located in, HDA PMID:14562095; HDA PMID:26928762
- EMC1: located in, HDA PMID:14562095; HDA PMID:26928762
- EMC10: located in, HDA PMID:14562095; HDA PMID:26928762
- EMC2: located in, HDA PMID:14562095
- EMC4: located in, HDA PMID:14562095; HDA PMID:26928762
- EMC5: located in, HDA PMID:14562095; HDA PMID:26928762
- EMC6: located in, HDA PMID:14562095; HDA PMID:26928762; IEA
- EMP24: is active in, IBA | located in, IDA PMID:8862519
- EMP46: located in, HDA PMID:26928762
- EMP65: located in, HDA PMID:26928762
- EOS1: located in, HDA PMID:26928762
- EPS1: is active in, IBA | located in, IEA
- EPT1: located in, HDA PMID:26928762
- ERG1 (squalene monooxygenase): is active in, IBA | located in, HDA PMID:26928762; IDA PMID:9450962
- ERG11: located in, HDA PMID:11914276; IDA PMID:15951236; HDA PMID:26928762
- ERG2 (C-8 sterol isomerase ERG2): is active in, NAS PMID:21946531; IBA | located in, HDA PMID:26928762
- ERG20: located in, IDA PMID:19416104
- ERG24: is active in, NAS PMID:21946531 | located in, HDA PMID:14562095; HDA PMID:26928762
- ERG26: is active in, IDA PMID:12119386; IBA | located in, IDA PMID:11279045; HDA PMID:26928762
- ERG27: is active in, IDA PMID:12119386 | located in, IDA PMID:11279045; HDA PMID:26928762
- ERG28: is active in, IBA | located in, HDA PMID:26928762
- ERG29: located in, HDA PMID:14562095; HDA PMID:14690591; HDA PMID:26928762
- ERG3: is active in, NAS PMID:21946531 | located in, HDA PMID:14562095
- ERG4: located in, IDA PMID:10722850; HDA PMID:26928762
- ERG5: is active in, NAS PMID:21946531 | located in, HDA PMID:14562095; HDA PMID:26928762
- ERG6: is active in, IDA PMID:6363386; IBA | located in, IDA PMID:11298754; IDA PMID:9450962
- ERG9: is active in, IDA PMID:1807826 | located in, HDA PMID:14562095; HDA PMID:26928762
- ERI1: located in, HDA PMID:26928762
- ERJ5: located in, HDA PMID:14562095; IDA PMID:17157937; HDA PMID:26928762
- ERO1: located in, HDA PMID:26928762; IDA PMID:9659914; IEA
- ERP2: is active in, IBA | located in, HDA PMID:26928762
- ERP3: is active in, IBA | located in, HDA PMID:26928762
- ERP4: is active in, IBA | located in, HDA PMID:26928762
- ERP5: is active in, IBA | located in, HDA PMID:26928762
- ERP6: is active in, IBA | located in, HDA PMID:26928762
- ERV14: located in, HDA PMID:26928762
- ERV15: located in, HDA PMID:26928762
- ERV29: is active in, IBA | located in, HDA PMID:26928762
- ERV46: is active in, IBA | located in, HDA PMID:26928762
- ESBP6: located in, HDA PMID:14562095
- EUG1: is active in, IBA | located in, HDA PMID:11914276; HDA PMID:26928762
- EXP1: located in, IDA PMID:10684247; HDA PMID:14562095; HDA PMID:26928762
- FAA1: is active in, IBA | located in, HDA PMID:22842922; HDA PMID:26928762
- FAR10: located in, IDA PMID:12514182; IDA PMID:23625923
- FAR11: located in, IDA PMID:23625923
- FAR3: located in, HDA PMID:14562095; IDA PMID:23625923; IEA
- FAR7: located in, IDA PMID:23625923
- FAR8: located in, IDA PMID:23625923; IEA
- FAT1 (long-chain fatty acid transporter FAT1): located in, IDA PMID:9988704
- FET3: located in, HDA PMID:26928762
- FET5: located in, HDA PMID:26928762
- FKS3: located in, HDA PMID:26928762
- FLC1: is active in, IBA | located in, IDA PMID:16717099
- FLC2: is active in, IBA | located in, IDA PMID:16717099
- FLC3: is active in, IBA | located in, IDA PMID:16717099
- FMP27: is active in, IDA PMID:41746219
- FMP52: located in, HDA PMID:14562095
- FRE8 (putative ferric-chelate reductase): located in, HDA PMID:26928762
- FRT1: located in, IDA PMID:12514182; IDA PMID:15189990; HDA PMID:26928762; IEA
- FRT2 (Frt2p): located in, IDA PMID:15189990; IEA
- FTH1: located in, HDA PMID:26928762
- FUS1: located in, HDA PMID:26928762
- GAA1: located in, HDA PMID:26928762
- GAB1: located in, HDA PMID:26928762
- GAP1: located in, HDA PMID:26928762
- GAS5: located in, HDA PMID:26928762
- GEA1: located in, EXP PMID:25190516; IEA
- GEF1: located in, IDA PMID:17662057
- GET1: located in, HDA PMID:14562095; HDA PMID:26928762
- GET2: is active in, IBA | located in, HDA PMID:14562095; HDA PMID:26928762
- GET3: located in, HDA PMID:14562095; EXP PMID:24392163; IEA
- GIP3 (protein phosphatase regulator GIP3): located in, HDA PMID:14562095; IEA
- GLD1: located in, HDA PMID:26928762
- GNP1: located in, HDA PMID:26928762
- GOT1: is active in, IBA | located in, IDA PMID:19383723
- GPC1: located in, HDA PMID:26928762
- GPI1: is active in, IBA | located in, HDA PMID:26928762
- GPI10 (putative glycosylphosphatidylinositol-alpha 1,2 mannosyltransferase): located in, ISS PMID:9639537
- GPI11: located in, HDA PMID:14562095; HDA PMID:26928762
- GPI12: is active in, IBA | located in, HDA PMID:26928762
- GPI13: located in, HDA PMID:26928762
- GPI14: located in, HDA PMID:26928762
- GPI16: located in, HDA PMID:26928762
- GPI17: located in, IDA PMID:15075373; HDA PMID:26928762
- GPI18: located in, IDA PMID:17615295; HDA PMID:26928762
- GPI19: is active in, IBA | located in, HDA PMID:14562095; HDA PMID:14690591; HDA PMID:26928762
- GPI2: located in, HDA PMID:14562095; HDA PMID:26928762
- GPI8: located in, HDA PMID:26928762
- GPT2: is active in, IBA | located in, HDA PMID:11914276; HDA PMID:14562095; IDA PMID:19525420; IDA PMID:22267742; 2 more
- GSF2: located in, HDA PMID:26928762
- GTA1: located in, HDA PMID:14562095
- GTB1: located in, HDA PMID:14562095; HDA PMID:22842922; IEA
- GTT1: located in, HDA PMID:26928762; IDA PMID:9792709
- GUP1: is active in, IBA | located in, IDA PMID:15813700; HDA PMID:26928762
- GUP2: is active in, IBA | located in, HDA PMID:26928762
- GWT1: is active in, IBA | located in, HDA PMID:26928762
- HFD1: located in, HDA PMID:26928762
- HFL1: located in, HDA PMID:26928762
- HIP1: located in, HDA PMID:26928762
- HLJ1: located in, HDA PMID:14562095; HDA PMID:26928762
- HMG1: is active in, IDA PMID:8744950
- HMG2: is active in, IDA PMID:8744950 | located in, HDA PMID:26928762
- HMX1: is active in, IBA | located in, IDA PMID:12840010
- HNM1: located in, HDA PMID:26928762
- HOR7: located in, HDA PMID:14562095
- HRD1: located in, IDA PMID:27831485
- HRD3: located in, HDA PMID:26928762
- HSP30: located in, HDA PMID:26928762
- HUT1: located in, HDA PMID:26928762
- HVG1: located in, HDA PMID:26928762
- HXT13: located in, HDA PMID:26928762
- ICE2: located in, HDA PMID:14562095; HDA PMID:26928762
- IFA38: is active in, IBA | located in, IDA PMID:12087109; IEA
- ILM1: located in, HDA PMID:14562095
- INP54: located in, IDA PMID:11116155
- IRC22: located in, HDA PMID:14562095; HDA PMID:22842922; HDA PMID:26928762
- IRC23: located in, HDA PMID:14562095
- IRE1: is active in, IBA | located in, HDA PMID:26928762
- ISC1: is active in, IBA | located in, IDA PMID:14699160; HDA PMID:26928762
- IZH1: located in, HDA PMID:14562095; HDA PMID:26928762
- IZH3: located in, HDA PMID:14562095; HDA PMID:26928762
- JEM1: is active in, IBA | located in, HDA PMID:26928762; IDA PMID:9148890
- KAR1: located in, HDA PMID:26928762
- KAR2: located in, IDA PMID:2661018
- KEG1: located in, HDA PMID:26928762
- KHA1: located in, HDA PMID:26928762
- KRE5: is active in, IBA | located in, TAS PMID:10601196; HDA PMID:26928762
- KTR5: is active in, IBA | located in, HDA PMID:26928762
- KTR6: is active in, IBA | located in, IDA PMID:30842360
- LAC1: is active in, IBA | located in, IDA PMID:10198056
- LAG1: is active in, IBA | located in, HDA PMID:11914276; HDA PMID:14562095; HDA PMID:22842922; HDA PMID:26928762
- LAM5: located in, HDA PMID:26928762
- LAS21: located in, HDA PMID:26928762
- LCB1: is active in, IBA | located in, IDA PMID:1556076; HDA PMID:26928762
- LCB2: located in, HDA PMID:26928762; IEA
- LCB3: located in, IDA PMID:10477278; HDA PMID:26928762
- LCB4: located in, IDA PMID:12493772; IDA PMID:16141212
- LDH1: located in, HDA PMID:26928762
- LEM3 (Lem3p): is active in, IBA | located in, IDA PMID:12133835; HDA PMID:26928762
- LHS1: located in, HDA PMID:26928762
- LIP1 (sphingosine N-acyltransferase subunit LIP1): located in, HDA PMID:14690591; HDA PMID:26928762
- LLP1: located in, HDA PMID:26928762
- LNP1: located in, HDA PMID:26928762
- LOA1: located in, IDA PMID:22090344; HDA PMID:26928762
- LPL1: located in, HDA PMID:26928762
- LRO1: located in, HDA PMID:26928762
- MAM3: located in, HDA PMID:26928762
- MCD4: located in, IDA PMID:10069808; HDA PMID:26928762
- MEO1: located in, HDA PMID:26928762; IEA
- MEP1: located in, HDA PMID:26928762
- MEP3: located in, HDA PMID:26928762
- MET7: located in, HDA PMID:26928762
- MFA1: located in, HDA PMID:26928762
- MFA2: located in, HDA PMID:26928762
- MGA2: located in, HDA PMID:26928762
- MID1: located in, IDA PMID:14729456
- MIY2: located in, HDA PMID:26928762
- MLG1: is active in, IBA | located in, HDA PMID:26928762
- MNL1: located in, HDA PMID:26928762
- MNL2: is active in, IBA | located in, IDA PMID:21971548
- MNN10: located in, HDA PMID:26928762
- MNN11: located in, HDA PMID:26928762
- MNN9: located in, HDA PMID:26928762
- MNS1: is active in, IBA | located in, IDA PMID:8864657
- MPD1: is active in, IBA | located in, HDA PMID:26928762
- MPD2: is active in, IBA | located in, IGI with PDI1 PMID:15377672; HDA PMID:26928762; IEA
- MPO1: is active in, IBA | located in, HDA PMID:14562095; HDA PMID:26928762
- MPS2: located in, HDA PMID:26928762
- MRH1: located in, HDA PMID:26928762
- MRX9 (Mrx9p): located in, HDA PMID:26928762
- MSC1: located in, HDA PMID:14562095; HDA PMID:26928762
- MSC2: located in, IDA PMID:15277543; HDA PMID:26928762
- MSC7: located in, HDA PMID:14562095; IEA
- MST27: located in, IMP PMID:12101299; IDA PMID:12925749; HDA PMID:26928762; IEA
- MST28: located in, IMP PMID:12101299; IDA PMID:12925749; HDA PMID:26928762; IEA
- NCE102: located in, HDA PMID:11914276
- NCR1: located in, HDA PMID:26928762
- NCW1 (Ncw1p): located in, HDA PMID:14562095
- NEM1: located in, IDA PMID:32349126
- NHA1: located in, HDA PMID:26928762
- NHX1: located in, HDA PMID:26928762
- NNF2: located in, HDA PMID:26928762
- NPP2: located in, HDA PMID:26928762
- NSG1: is active in, IBA | located in, IDA PMID:16270032; HDA PMID:26928762
- NSG2: is active in, IBA | located in, HDA PMID:14562095; HDA PMID:26928762
- NTE1 (lysophospholipase): is active in, IBA | located in, HDA PMID:14562095; IDA PMID:15044461; HDA PMID:26928762
- NTR2: located in, HDA PMID:14562095
- NUM1: located in, IDA PMID:25083872
- NUS1: located in, IDA PMID:11086160
- NVJ2: is active in, IBA | located in, HDA PMID:14562095; HDA PMID:26928762
- OLE1: located in, HDA PMID:26928762
- OPI1: is active in, IBA | located in, EXP PMID:12727870; IDA PMID:15192221; IEA
- OPI3: is active in, IBA | located in, HDA PMID:26928762
